Organism: Homo sapiens
Source: DisGeNET, all sources
Class: Congenital Abnormality

Score 0.3 or more (10):
ACTB, ACTG1, FGD1, HOXA1, HOXB1, PAX3, PAX6, CRBN, L2HGDH, SPRED1

Score 0.1 to 0.3 (1):
- TP73 (tumor protein p73)

Score below 0.1, mostly text-mined (1):
- ALX3 (ALX homeobox 3)

Disease: Cranioschisis
UMLS: C0265541
